Set: Dystonia 1
Species: Homo sapiens
Database: Enrichr library Rare Diseases AutoRIF ARCHS4 Predictions
Set type: genes associated with a disease
Resource: https://amp.pharm.mssm.edu/geneshot/

Genes (200):
ABCA2, ACSM5, ADAM11, ADGRB2, ADORA1, AGT, AGXT, AK5, ALDH4A1, AMBP, APLP1, APOA5, ARHGEF25, ASPNAT, ATP1A3, ATP2B2, ATP2B3, ATP6V0A1, B3GAT1, BCL2L2, BRSK1, BSN, C4A, C8A, C8B,
CA11, CABP1, CADM3, CALM3, CAMK2A, CAMK2B, CAMKK2, CASKIN1, CCK, CEND1, CHN1, CHRM1, CLIP3, CLSTN3, CNTNAP1, CPB2, CPLX1, CPLX2, CTIF, CYP2C9, DIRAS1, DIRAS2, DLG4, DLGAP1, DNAJB2,
DNAJC6, DNM1, DPYS, EPB41L1, F2, FAIM2, FAM131B, FAM163B, FBXL16, FBXO2, GABBR1, GABRD, GAS7, GDI1, GJB1, GNAO1, GOT1, GPRC5B, GRIN1, HCN2, HPCA, HPCAL4, HPR, HPX, HSD17B6,
IDS, IGSF8, ITIH1, ITIH4, JPH3, KCNA2, KCNC1, KCNH3, KCNJ4, KCNJ9, KCNQ2, KCNS1, KCNT1, KIAA0513, KIF1A, KIF5A, KLC2, KNDC1, LGI3, LMTK3, LYNX1, MAOB, MAP1A, MAP3K10, MAPK8IP1,
MAPK8IP2, MAPRE3, MAT1A, MBL2, MBP, MCF2L, MTSS2, MTURN, NAPB, NCDN, NCS1, NDRG2, NDRG4, NGEF, NPTX1, NPTXR, NRGN, NRXN2, OGDHL, OLFM1, ORM2, PACSIN1, PAQR6, PC, PCDHGC5,
PDZD4, PEX5L, PHF24, PHYHIP, PI4KA, PKD1, PLEKHB1, PLG, PNMA8B, PPFIA3, PPFIA4, PPP2R2C, PRKAR1B, PROC, PSD, PTGDS, QDPR, RAB3A, RAB6B, RAP1GAP, RAPGEF4, RASGRF1, RIMS3, RP5-1187M17.10, RPH3A,
RUNDC3A, SCAMP5, SCN1B, SCN2B, SEPTIN4, SEPTIN5, SERPINC1, SLC12A5, SLC17A7, SLC1A2, SLC22A17, SLC25A18, SLC25A23, SLC38A3, SLC6A1, SLC6A17, SLC6A7, SLC8A2, SNAP25, SNAP91, SNCB, SNPH, SPTAN1, SPTBN4, SRCIN1,
STX1B, STXBP1, SULT4A1, SV2B, SYN1, SYN2, SYNGR1, SYP, SYT1, SYT7, TEF, TF, THRA, TMEM151B, TMEM59L, TOLLIP, TOM1L2, TPPP, TUBB4A, UNC13A, UNC5A, VAMP2, VSNL1, VTN, YWHAH
